endothelial cell development
Homo sapiens, Gene Ontology annotations

The progression of an endothelial cell over time, from its formation to the mature structure.

Identifier: GO:0001885
Parent terms: is a epithelial cell development; part of endothelial cell differentiation
Child terms with annotated genes: endothelial cell morphogenesis (6); establishment of blood-nerve barrier (2); establishment of endothelial barrier (32)
Aspect: biological process
Evidence codes: IEA electronic annotation

Genes annotated directly (1):
- PECAM1 (platelet and endothelial cell adhesion molecule 1): involved in, IEA

Further genes annotated to more specific terms (38):
AFDN, AMOTL2, CDH5, CLDN1, CLDN3, COL18A1, CUL3, DSP, EZR, F11R, F2RL1, FOXP3, GSTM3, HPSE, ICAM1, KCTD10, MAGI1, MARVELD2, MET, MSN, MYADM, PDE2A, PDE4D, PPP1R16B, RAP1A,
RAP1B, RAP1BL, RAP2C, RAPGEF1, RAPGEF2, RAPGEF3, RDX, ROBO4, SOX18, STC1, TJP1, TJP2, TJP3
